Organism: Xenopus tropicalis
Source: Gene Ontology annotations
Aspect: biological process
Evidence codes: IBA biological aspect of ancestor

Genes annotated directly: involved in, IBA (5):
fmr1 frx1l fxr1 neurl1 neurl3

GO term: positive regulation of long-term neuronal synaptic plasticity
A process that increases long-term neuronal synaptic plasticity, the ability of neuronal synapses to change long-term as circumstances require. Long-term neuronal synaptic plasticity generally involves increase or decrease in actual synapse numbers.
Identifier: GO:0048170
Synonyms: up regulation of long-term neuronal synaptic plasticity; up-regulation of long-term neuronal synaptic plasticity; upregulation of long-term neuronal synaptic plasticity
Parent terms: is a regulation of long-term neuronal synaptic plasticity; is a positive regulation of neurogenesis
